Organism: Arabidopsis thaliana
Source: Gene Ontology annotations
Aspect: molecular function
Evidence codes: IBA biological aspect of ancestor; IEA electronic annotation; ISS sequence or structural similarity

Genes annotated directly (4):
- RAD51B (DNA repair (Rad51) family protein): enables, ISS PMID:15686518
- RAD51 (RAS associated with diabetes protein 51): enables, IEA; IBA
- DMC1 (DNA repair (Rad51) family protein): enables, IEA; IBA
- RAD51C (RAS associated with diabetes protein 51C): enables, ISS PMID:15686518

Genes annotated directly: enables, IBA (4):
RECA1, RECA2, AT3G32920, RECA3

GO term: DNA strand exchange activity
Catalysis of the identification and base-pairing of homologous sequences between single-stranded DNA and double-stranded DNA.
Identifier: GO:0000150
Synonyms: recombinase activity
Parent terms: is a catalytic activity, acting on DNA
